PD228066
Homo sapiens, Probes & Drugs

Targets (7):
- ALDH1A1 (aldehyde dehydrogenase 1 family member A1): biochemical pActivity 6.15
- CYP1A2 (cytochrome P450 family 1 subfamily A member 2): biochemical pActivity 5.65
- CYP2C19 (cytochrome P450 family 2 subfamily C member 19): biochemical pActivity 4.7
- CYP3A4 (cytochrome P450 family 3 subfamily A member 4): biochemical pActivity 4.8
- MAPT (microtubule associated protein tau): biochemical pActivity 4.65
- RORC (RAR related orphan receptor C): biochemical pActivity 4.82
- TGR: biochemical pActivity 4.6
